Organism: Mus musculus
Source: MSigDB 2026.2.Mm, Mammalian Phenotype Ontology

Members (76):
- Aim2 (absent in melanoma 2)
- Arhgef2 (Rho/Rac guanine nucleotide exchange factor 2)
- Atg9a (autophagy related 9A)
- Azi2 (5-azacytidine induced gene 2)
- Cc2d1a (coiled-coil and C2 domain containing 1A)
- Ccdc50 (coiled-coil domain containing 50)
- Cd14 (CD14 antigen)
- Cd200r1 (CD200 receptor 1)
- Cgas (cyclic GMP-AMP synthase)
- Cpsf6 (cleavage and polyadenylation specific factor 6)
- Cxcl5 (C-X-C motif chemokine ligand 5)
- Ddx19b (DEAD box helicase 19b)
- Ddx46 (DEAD box helicase 46)
- Dhx58 (DExH-box helicase 58)
- Flt3 (FMS-like tyrosine kinase 3)
- Hcfc2 (host cell factor C2)
- Ifi204 (interferon activated gene 204)
- Ifi207 (interferon activated gene 207)
- Ifih1 (interferon induced with helicase C domain 1)
- Ifnar1 (interferon (alpha and beta) receptor 1)
- Ifnar2 (interferon (alpha and beta) receptor 2)
- Inpp5d (inositol polyphosphate-5-phosphatase D)
- Irak1 (interleukin-1 receptor-associated kinase 1)
- Irak2 (interleukin-1 receptor-associated kinase 2)
- Irak4 (interleukin-1 receptor-associated kinase 4)
- Irf1 (interferon regulatory factor 1)
- Irf5 (interferon regulatory factor 5)
- Irf7 (interferon regulatory factor 7)
- Irf8 (interferon regulatory factor 8)
- Irf9 (interferon regulatory factor 9)
- Itgb2 (integrin beta 2)
- Khsrp (KH-type splicing regulatory protein)
- Klra17 (killer cell lectin-like receptor, subfamily A, member 17)
- Lrrc8e (leucine rich repeat containing 8 family, member E)
- Map3k8 (mitogen-activated protein kinase kinase kinase 8)
- Mapk14 (mitogen-activated protein kinase 14)
- Mavs (mitochondrial antiviral signaling protein)
- Mex3c (mex3 RNA binding family member C)
- Msr1 (macrophage scavenger receptor 1)
- Myd88 (myeloid differentiation primary response gene 88)
- Nlrc5 (NLR family, CARD domain containing 5)
- Nlrx1 (NLR family member X1)
- Otud3 (OTU domain containing 3)
- Pacsin1 (protein kinase C and casein kinase substrate in neurons 1)
- Parp9 (poly (ADP-ribose) polymerase family, member 9)
- Peli1 (pellino 1)
- Ptgs2os (prostaglandin-endoperoxide synthase 2, opposite strand)
- Pycard (PYD and CARD domain containing)
- Rnf115 (ring finger protein 115)
- Rnf122 (ring finger protein 122)
- Rnf39 (ring finger protein 39)
- Rsad2 (radical S-adenosyl methionine domain containing 2)
- Slc15a4 (solute carrier family 15, member 4)
- Sting1 (stimulator of interferon response cGAMP interactor 1)
- Tank (TRAF family member-associated Nf-kappa B activator)
- Tbk1 (TANK-binding kinase 1)
- Ticam1 (TIR domain containing adaptor molecule 1)
- Ticam2 (TIR domain containing adaptor molecule 2)
- Tirap (toll-interleukin 1 receptor (TIR) domain-containing adaptor protein)
- Tlr3 (toll-like receptor 3)
- Tlr4 (toll-like receptor 4)
- Tlr7 (toll-like receptor 7)
- Tlr9 (toll-like receptor 9)
- Tradd (TNFRSF1A-associated via death domain)
- Trex1 (three prime repair exonuclease 1)
- Tril (TLR4 interactor with leucine-rich repeats)
- Trim13 (tripartite motif-containing 13)
- Trim14 (tripartite motif-containing 14)
- Trim29 (tripartite motif-containing 29)
- Trim65 (tripartite motif-containing 65)
- Trim8 (tripartite motif-containing 8)
- Ube2s (ubiquitin-conjugating enzyme E2S)
- Unc93b1 (unc-93 homolog B1, TLR signaling regulator)
- Usp20 (ubiquitin specific peptidase 20)
- Usp49 (ubiquitin specific peptidase 49)
- Znfx1 (zinc finger, NFX1-type containing 1)

Set: MP_ABNORMAL_INTERFERON_TYPE_I_SECRETION
anomaly in the production or release of any of the cytokines that bind to the IFN-alpha receptor (IFNAR) complex, a heterodimer of IFNAR1 and IFNAR2 chains, and fulfill key functions in anti-viral immunity
Exact source: MP:0031703
